Organism: Mus musculus
Source: miEAA, GO Annotations indirect mature

microRNAs (7):
mmu-miR-7b-5p mmu-miR-376b-3p mmu-miR-669a-3-3p mmu-miR-669o-3p mmu-miR-669a-3p mmu-miR-3112-5p mmu-miR-3074-1-3p

microRNA set: positive regulation of monocyte extravasation (GO:2000439)
